Factor: RARA (retinoic acid receptor alpha) (part 2 of 8)
Species: Homo sapiens
Database: GTRD 20.06
Method: at least one ChIP-seq meta-cluster of the factor in the promoter, -1000 to +100 bp from the transcription start site

Bound genes, continued:
ATF2, ATF3, ATF4, ATF5, ATF6, ATF6-DT, ATF6B, ATF7, ATF7-NPFF, ATF7IP, ATF7IP2, ATG10, ATG101, ATG12, ATG13, ATG14, ATG16L1, ATG16L2, ATG2A, ATG2B, ATG3, ATG4A, ATG4B, ATG4D, ATG5,
ATG7, ATG9A, ATIC, ATL1, ATL2, ATL3, ATM, ATMIN, ATN1, ATOH1, ATOH8, ATOSA, ATOSB, ATOX1, ATP10A, ATP10D, ATP11A, ATP11A-AS1, ATP11B, ATP11C, ATP13A1, ATP13A2, ATP13A3, ATP13A4, ATP1A1,
ATP1A1-AS1, ATP1A3, ATP1B1, ATP1B3, ATP23, ATP2A1, ATP2A1-AS1, ATP2A2, ATP2A3, ATP2B1, ATP2B1-AS1, ATP2B2, ATP2B4, ATP2C1, ATP2C2, ATP4A, ATP4B, ATP5F1A, ATP5F1B, ATP5F1C, ATP5F1D, ATP5F1E, ATP5IF1, ATP5MC1, ATP5MC2,
ATP5MC3, ATP5ME, ATP5MF, ATP5MF-PTCD1, ATP5MG, ATP5MGP3, ATP5MJ, ATP5MK, ATP5PB, ATP5PD, ATP5PF, ATP5PO, ATP6AP1, ATP6AP1-DT, ATP6AP2, ATP6V0A1, ATP6V0A2, ATP6V0A4, ATP6V0B, ATP6V0C, ATP6V0CP3, ATP6V0D1, ATP6V0D1-DT, ATP6V0D2, ATP6V0E1,
ATP6V0E1P1, ATP6V0E2, ATP6V0E2-AS1, ATP6V1A, ATP6V1B1, ATP6V1B2, ATP6V1C1, ATP6V1C2, ATP6V1D, ATP6V1E1, ATP6V1E2, ATP6V1F, ATP6V1FP1, ATP6V1G1, ATP6V1G2, ATP6V1G2-DDX39B, ATP6V1H, ATP7A, ATP7B, ATP8A1, ATP8B1, ATP8B1-AS1, ATP8B2, ATP8B3, ATP8B4,
ATP9A, ATP9B, ATPAF1, ATPAF2, ATPSCKMT, ATR, ATRAID, ATRN, ATRX, ATXN1, ATXN10, ATXN1L, ATXN2, ATXN2-AS, ATXN2L, ATXN3, ATXN7, ATXN7L1, ATXN7L2, ATXN7L3, ATXN7L3-AS1, ATXN7L3B, AUH, AUNIP, AUP1,
AURKA, AURKAIP1, AURKB, AUTS2, AVEN, AVIL, AVL9, AVP, AVPI1, AVPR1A, AXDND1, AXIN1, AXIN2, AXL, AZI2, AZIN1, AZIN2, AZU1, B2M, B3GALNT1, B3GALNT2, B3GALT4, B3GALT6, B3GALT9, B3GAT1,
B3GAT2, B3GAT3, B3GLCT, B3GNT2, B3GNT3, B3GNT4, B3GNT5, B3GNT8, B4GALNT1, B4GALNT2, B4GALNT4, B4GALT1, B4GALT1-AS1, B4GALT2, B4GALT3, B4GALT4, B4GALT5, B4GALT6, B4GALT7, B4GAT1, B4GAT1-DT, B9D1, B9D2, BAALC, BABAM1,
BABAM2, BACC1, BACE1, BACE2, BACH2, BAD, BAG1, BAG2, BAG3, BAG4, BAG5, BAG6, BAHCC1, BAHD1, BAIAP2, BAIAP2-DT, BAIAP2L1, BAIAP2L2, BAIAP3, BAK1, BAMBI, BANCR, BANF1, BANK1, BANP,
BAP1, BARD1, BARHL1, BARX1, BASP1, BASP1-AS1, BATF, BATF2, BATF3, BAX, BAZ1A, BAZ1A-AS1, BAZ1B, BAZ2A, BAZ2B, BBC3, BBIP1, BBLN, BBLNP1, BBOF1, BBOX1, BBS1, BBS10, BBS12, BBS2,
BBS4, BBS5, BBS7, BBS7-DT, BBS9, BBX, BCAM, BCAN-AS2, BCAP29, BCAP31, BCAR1, BCAR3, BCAS1, BCAS2, BCAS3, BCAS4, BCAT1, BCAT2, BCCIP, BCDIN3D, BCDIN3D-AS1, BCKDHA, BCKDHB, BCKDK, BCL10,
BCL11A, BCL11B, BCL2, BCL2A1, BCL2L1, BCL2L11, BCL2L12, BCL2L13, BCL2L2, BCL2L2-PABPN1, BCL3, BCL6, BCL6B, BCL7A, BCL7B, BCL7C, BCL9, BCL9L, BCLAF1, BCLAF3, BCO1, BCO2, BCOR, BCORL1, BCR,
BCRP3, BCRP8, BCS1L, BCYRN1, BDH1, BDKRB1, BDKRB2, BDNF, BDNF-AS, BDP1, BECN1, BEGAIN, BEND3, BEND3P2, BEND4, BEND6, BEST1, BEST3, BET1, BET1L, BFAR, BFSP1, BFSP2-AS1, BGLAP, BHLHA15,
BHLHA9, BHLHE22, BHLHE22-AS1, BHLHE40, BHLHE40-AS1, BHLHE41, BHMT, BICD1, BICD2, BICDL1, BICDL2, BICRA, BICRA-AS2, BICRAL, BID, BIK, BIN1, BIN2, BIN3, BIRC2, BIRC3, BIRC5, BIRC6, BIRC7, BISPR,
BIVM, BKGD, BLACE, BLCAP, BLM, BLMH, BLNK, BLOC1S1, BLOC1S2, BLOC1S3, BLOC1S4, BLOC1S5, BLOC1S5-TXNDC5, BLOC1S6, BLTP1, BLTP2, BLTP3A, BLTP3B, BLTP3B-DT, BLVRA, BLVRB, BLZF1, BMAL1, BMAL2, BMERB1,
BMF, BMI1, BMP1, BMP2K, BMP2K-DT, BMP3, BMP4, BMP7, BMP8B, BMPER, BMPR1A, BMPR1B, BMPR2, BMS1, BMS1P4, BMS1P4-AGAP5, BNC2, BNIP1, BNIP2, BNIP3, BNIP3L, BOC, BOD1, BOD1L1, BOLA1,
BOLA3, BOLA3-DT, BOLL, BOP1, BORA, BORCS5, BORCS7, BORCS8, BPGM, BPHL, BPI, BPIFB1, BPIFB2, BPIFB4, BPIFB6, BPNT1, BPNT2, BPTF, BRAF, BRAP, BRAT1, BRCA1, BRCA2, BRCC3, BRD1,
BRD10, BRD2, BRD3, BRD3OS, BRD4, BRD7, BRD7P5, BRD8, BRD9, BRF1, BRF2, BRI3, BRI3BP, BRICD5, BRINP2, BRINP3, BRINP3-DT, BRIP1, BRIX1, BRK1, BRME1, BRMS1, BRMS1L, BROX, BRPF1,
BRPF3, BRSK1, BRSK2, BRWD1, BRWD3, BSCL2, BSDC1, BSG, BSN, BSN-DT, BSPRY, BST1, BST2, BSX, BTAF1, BTBD1, BTBD10, BTBD17, BTBD18, BTBD19, BTBD2, BTBD3, BTBD6, BTBD7, BTBD9,
BTD, BTF3L4, BTG1, BTG2, BTG2-DT, BTG4, BTK, BTN2A1, BTN2A2, BTN2A3P, BTNL12P, BTNL9, BTRC, BUB1, BUB1B, BUB3, BUD13, BUD13-DT, BUD23, BUD31, BX072579.2, BX248415.1, BX255925.1, BX284668.6, BX323046.1,
BX470209.1, BX539320.1, BYSL, BZW1, BZW1-AS1, BZW2, C10orf143, C10orf55, C10orf88, C10orf88B, C10orf90, C10orf95-AS1, C11orf21, C11orf24, C11orf40, C11orf52, C11orf58, C11orf65, C11orf68, C11orf71, C11orf91, C11orf96, C11orf97, C11orf98, C12orf42,
C12orf43, C12orf57, C12orf60, C12orf75, C12orf76, C13orf46, C14orf119, C14orf93, C15orf40, C15orf61, C15orf62, C16orf46, C16orf54, C16orf86, C16orf95, C16orf95-DT, C17orf100, C17orf113, C17orf114, C17orf58, C17orf67, C17orf75, C18orf32, C18orf54, C18orf63,
C19orf12, C19orf25, C19orf33, C19orf38, C19orf44, C19orf47, C19orf48P, C19orf53, C19orf67, C19orf73, C19orf81, C19orf85, C1D, C1GALT1, C1GALT1C1, C1GALT1C1L, C1orf122, C1orf146, C1orf159, C1orf162, C1orf167, C1orf174, C1orf198, C1orf21, C1orf21-DT,
C1orf210, C1orf216, C1orf220, C1orf232, C1orf35, C1orf50, C1orf52, C1orf53, C1orf54, C1orf56, C1orf74, C1orf94, C1QA, C1QBP, C1QL1, C1QL1P1, C1QL4, C1QTNF1, C1QTNF1-AS1, C1QTNF12, C1QTNF4, C1QTNF5, C1QTNF6, C1QTNF8, C1QTNF9,
C1QTNF9B, C1RL, C1RL-AS1, C1S, C2, C20orf141, C20orf203, C20orf204, C20orf96, C21orf58, C21orf91, C22orf23, C22orf31, C22orf39, C22orf46P, C2CD2, C2CD2L, C2CD3, C2CD4A, C2CD4D, C2CD5, C2orf15, C2orf42, C2orf68, C2orf69,
C2orf69P4, C2orf72, C2orf76, C2orf80, C2orf92, C3, C3AR1, C3orf18, C3orf38, C3orf52, C3orf62, C3orf80, C3orf86P, C4BPA, C4BPB, C4orf33, C4orf36, C4orf46, C5, C5AR1, C5AR2, C5orf15, C5orf22, C5orf24, C5orf34,
C5orf47, C5orf63, C6orf120, C6orf136, C6orf141, C6orf47, C6orf52, C6orf58, C6orf62, C6orf89, C7orf25, C7orf57, C7orf78, C8A, C8B, C8G, C8orf33, C8orf44, C8orf58, C8orf76, C8orf82, C8orf88, C9, C9orf152, C9orf163,
C9orf40, C9orf43, C9orf72, C9orf78, C9orf85, CA10, CA11, CA12, CA13, CA14, CA2, CA4, CA5A, CA5BP1, CA8, CA9, CAAP1, CAB39, CAB39L, CABIN1, CABLES1, CABLES2, CABP1, CABP1-DT, CABP4,
CACFD1, CACHD1, CACNA1A, CACNA1B, CACNA1D, CACNA1E, CACNA1G, CACNA1G-AS1, CACNA1H, CACNA2D1, CACNA2D3, CACNA2D4, CACNB1, CACNB2, CACNB3, CACNB4, CACNG2, CACNG4, CACNG6, CACTIN, CACTIN-AS1, CACUL1, CACYBP, CACYBPP3, CAD,
CADM1, CADM2, CADM3, CADM4, CADPS, CAGE1, CALB1, CALB2, CALCB, CALCOCO1, CALCOCO2, CALCR, CALCRL, CALD1, CALHM1, CALHM6, CALM1, CALM2, CALM3, CALML4, CALR, CALR3, CALU, CAMK1, CAMK1D,
CAMK2A, CAMK2B, CAMK2D, CAMK2G, CAMK2N1, CAMK2N2, CAMKK1, CAMKK2, CAMKMT, CAMKV, CAMLG, CAMP, CAMSAP1, CAMSAP2, CAMSAP3, CAMTA1, CAMTA2, CAND1, CANT1, CANX, CAP1, CAP2, CAPG, CAPN1, CAPN1-AS1,
CAPN10, CAPN10-DT, CAPN12, CAPN14, CAPN15, CAPN2, CAPN3, CAPN5, CAPN7, CAPN9-AS1, CAPNS1, CAPRIN1, CAPRIN2, CAPS2, CAPZA1, CAPZA2, CAPZB, CARD10, CARD11, CARD14, CARD16, CARD19, CARD8, CARD8-AS1, CARD9,
CARF, CARHSP1, CARHSP1-DT, CARM1, CARMIL1, CARMIL2, CARMIL2P1, CARMIL3, CARNMT1, CARS1, CARS2, CARTPT, CASC11, CASC18, CASC2, CASC3, CASC9, CASD1, CASK, CASKIN1, CASKIN2, CASP1, CASP2, CASP3, CASP4,
CASP6, CASP7, CASP8, CASP8AP2, CASP9, CASR, CASS4, CAST, CASTOR1, CASTOR2, CASTOR3P, CASZ1, CAT, CATIP-AS1, CATSPER1, CATSPER2P1, CATSPER4, CATSPERD, CATSPERE, CATSPERG, CATSPERT, CATSPERZ, CAV1, CAVIN2, CBARP,
CBFA2T2, CBFA2T3, CBFB, CBL, CBLB, CBLC, CBLL1, CBLL1-AS1, CBLN3, CBR3-AS1, CBR4, CBS, CBX1, CBX2, CBX3, CBX3P2, CBX4, CBX5, CBX6, CBX7, CBX8, CBY1, CC2D1A, CC2D1B, CC2D2B,
CCAR1, CCAR2, CCBE1, CCDC102A, CCDC102B, CCDC106, CCDC107, CCDC110, CCDC112, CCDC116, CCDC117, CCDC12, CCDC121, CCDC122, CCDC124, CCDC125, CCDC126, CCDC127, CCDC13, CCDC13-AS1, CCDC134, CCDC136, CCDC137, CCDC137P1, CCDC138,
CCDC14, CCDC140, CCDC141, CCDC142, CCDC144A, CCDC144CP, CCDC146, CCDC148, CCDC149, CCDC15, CCDC150, CCDC154, CCDC157, CCDC159, CCDC162P, CCDC163, CCDC166, CCDC169, CCDC169-SOHLH2, CCDC17, CCDC170, CCDC171, CCDC174, CCDC175, CCDC18,
CCDC180, CCDC183, CCDC184, CCDC186, CCDC187, CCDC191, CCDC192, CCDC194, CCDC197, CCDC198, CCDC22, CCDC24, CCDC25, CCDC27, CCDC28A, CCDC28A-AS1, CCDC28B, CCDC3, CCDC30, CCDC32, CCDC33, CCDC33-AS1, CCDC34, CCDC38, CCDC40,
CCDC42, CCDC43, CCDC47, CCDC50, CCDC51, CCDC57, CCDC59, CCDC6, CCDC60, CCDC61, CCDC66, CCDC68, CCDC69, CCDC7, CCDC71, CCDC71L, CCDC74B, CCDC77, CCDC78, CCDC8, CCDC82, CCDC83, CCDC85A, CCDC85B, CCDC85C,
CCDC86, CCDC86P2, CCDC87, CCDC88A, CCDC88B, CCDC88C, CCDC88C-DT, CCDC9, CCDC90B, CCDC91, CCDC92, CCDC92B, CCDC93, CCDC97, CCDC9B, CCER2, CCHCR1, CCL1, CCL15, CCL16, CCL19, CCL2, CCL20, CCL24, CCL26,
CCL27, CCL28, CCL3, CCL3L3, CCL4, CCL5, CCL7, CCM2, CCM2L, CCN1, CCN2, CCN3, CCN4, CCN5, CCNA1, CCNA2, CCNB1, CCNB1IP1, CCNB2, CCNC, CCND1, CCND2, CCND3, CCND3P1, CCNDBP1,
CCNE1, CCNE2, CCNF, CCNG1, CCNG2, CCNH, CCNI, CCNI2, CCNJ, CCNJL, CCNK, CCNL1, CCNL2, CCNO, CCNO-DT, CCNP, CCNQ, CCNT1, CCNT2, CCNY, CCNYL1, CCP110, CCPG1, CCR1, CCR10,
CCR5AS, CCR7, CCRL2, CCS, CCSAP, CCSER2, CCT2, CCT3, CCT4, CCT5, CCT6A, CCT6B, CCT6P1, CCT6P3, CCT7, CCT8, CCZ1, CCZ1B, CCZ1P1, CD101, CD101-AS1, CD109, CD109-AS1, CD151, CD163L1,
CD164, CD164L2, CD19, CD200, CD22, CD24, CD244, CD247, CD248, CD27-AS1, CD274, CD276, CD28, CD2AP, CD2BP2, CD300A, CD300LB, CD300LD, CD300LD-AS1, CD300LF, CD302, CD320, CD33, CD34, CD36,
CD37, CD38, CD3D, CD4, CD40, CD44, CD44-DT, CD46, CD46P1, CD47, CD48, CD5, CD53, CD55, CD58, CD59, CD6, CD63, CD63-AS1, CD68, CD7, CD70, CD72, CD74, CD79A,
CD79B, CD81, CD81-AS1, CD82, CD83, CD8A, CD9, CD93, CD99, CD99L2, CD99P1, CDA, CDADC1, CDAN1, CDC123, CDC14A, CDC14B, CDC16, CDC20, CDC20-DT, CDC20B, CDC23, CDC25A, CDC25B, CDC25C,
CDC26, CDC27, CDC34, CDC37, CDC37L1, CDC37L1-DT, CDC40, CDC42, CDC42BPB, CDC42BPG, CDC42EP1, CDC42EP2, CDC42EP3, CDC42EP4, CDC42EP5, CDC42SE1, CDC42SE2, CDC45, CDC50A, CDC50B, CDC5L, CDC6, CDC7, CDC73, CDCA2,
CDCA3, CDCA4, CDCA4P3, CDCA5, CDCA7, CDCA7L, CDCA8, CDCP2, CDH10, CDH11, CDH12, CDH13, CDH13-AS2, CDH15, CDH18, CDH18-AS1, CDH2, CDH20, CDH22, CDH23, CDH24, CDH3-AS1, CDH5, CDH6, CDH9,
CDHR2, CDHR3, CDHR4, CDHR5, CDIN1, CDIP1, CDIPT, CDIPTOSP, CDK10, CDK11A, CDK11B, CDK12, CDK13, CDK14, CDK15, CDK16, CDK17, CDK18, CDK19, CDK2, CDK20, CDK2AP1, CDK2AP2, CDK3, CDK4,
CDK5, CDK5R1, CDK5R2, CDK5RAP1, CDK5RAP2, CDK5RAP3, CDK5RAP3P1, CDK6, CDK6-AS1, CDK8, CDK9, CDKAL1, CDKL1, CDKL2, CDKL3, CDKL4, CDKL5, CDKN1A, CDKN1B, CDKN1C, CDKN2A, CDKN2AIP, CDKN2B, CDKN2B-AS1, CDKN2C,
CDKN2D, CDKN3, CDNF, CDON, CDONP1, CDPF1, CDR2, CDR2-DT, CDR2L, CDRT15P3, CDS1, CDS2, CDT1, CDV3, CDX1, CDX2, CDYL, CDYL-AS1, CDYL2, CEACAM1, CEACAM16-AS1, CEACAM19, CEACAM21, CEACAM3, CEACAM4,
CEACAM7, CEBPA, CEBPA-DT, CEBPB, CEBPB-AS1, CEBPE, CEBPG, CEBPZ, CEBPZOS, CECR2, CECR3, CELF1, CELF2, CELF2-AS2, CELF3, CELF4, CELF5, CELF6, CELSR1, CELSR2, CELSR3, CEMIP, CEMIP2, CEMP1, CENATAC,
CENPA, CENPB, CENPBD1P, CENPC, CENPCP1, CENPE, CENPF, CENPH, CENPI, CENPK, CENPL, CENPM, CENPN, CENPO, CENPP, CENPQ, CENPS, CENPS-CORT, CENPT, CENPU, CENPV, CENPW, CENPX, CEP104, CEP112,
CEP120, CEP128, CEP131, CEP135, CEP15, CEP152, CEP162, CEP164, CEP164P1, CEP170, CEP170B, CEP19, CEP192, CEP192P1, CEP20, CEP250, CEP290, CEP295, CEP350, CEP41, CEP43, CEP44, CEP55, CEP57, CEP57L1,
CEP63, CEP68, CEP70, CEP72, CEP76, CEP78, CEP83, CEP83-DT, CEP85, CEP85L, CEP89, CEP95, CEPT1, CER1, CERCAM, CERK, CERKL, CEROX1, CERS2, CERS3, CERS4, CERS5, CERS6, CERS6-AS1, CERT1,
CES1, CES2, CES3, CES4A, CES5A, CETN2, CETN3, CETN3-AS1, CFAP100, CFAP100-DT, CFAP119, CFAP144, CFAP157, CFAP161, CFAP184, CFAP20, CFAP206, CFAP20DC, CFAP20DC-AS1, CFAP210, CFAP221, CFAP251, CFAP263, CFAP276, CFAP298,
CFAP298-TCP10L, CFAP299, CFAP36, CFAP410, CFAP418, CFAP418-AS1, CFAP43, CFAP44, CFAP45, CFAP46, CFAP52, CFAP53, CFAP54, CFAP57, CFAP58, CFAP58-DT, CFAP61, CFAP65-AS1, CFAP68, CFAP69, CFAP73, CFAP74, CFAP77, CFAP90, CFAP91,
CFAP92, CFAP96, CFAP97, CFAP97D1, CFAP97P1, CFAP99, CFB, CFD, CFDP1, CFI, CFL1, CFL1P1, CFL2, CFLAR, CFLAR-AS1, CFP, CGA, CGAS, CGB7, CGGBP1, CGN, CGNL1, CGREF1, CGRRF1, CH25H,
CHAC1, CHAC2, CHADL, CHAF1A, CHAF1B, CHAMP1, CHCHD1, CHCHD10, CHCHD2, CHCHD3, CHCHD4, CHCHD5, CHCHD6, CHCHD7, CHCT1, CHD1, CHD1L, CHD2, CHD3, CHD4, CHD5, CHD6, CHD7, CHD8, CHD9,
CHD9NB, CHDH, CHEK1, CHEK2, CHEK2P2, CHERP, CHFR, CHGA, CHGB, CHI3L1, CHI3L2, CHIC1, CHIC2, CHID1, CHILL1, CHIT1, CHKA, CHKB, CHKB-CPT1B, CHKB-DT, CHL1, CHLSN, CHM, CHML, CHMP1A,
CHMP1B, CHMP2A, CHMP2B, CHMP3, CHMP4A, CHMP4B, CHMP4C, CHMP5, CHMP6, CHMP7, CHN1, CHN2, CHODL, CHORDC1, CHP1, CHPF, CHPF2, CHPT1, CHRAC1, CHRM3, CHRM3-AS1, CHRM3-AS2, CHRNA2, CHRNA3, CHRNA4,
CHRNA5, CHRNA6, CHRNA7, CHRNB1, CHRNB2, CHRNB4, CHRNE, CHROMR, CHST10, CHST11, CHST12, CHST13, CHST14, CHST15, CHST2, CHST3, CHST8, CHSY1, CHSY3, CHTF18, CHTF8, CHTOP, CHUK, CHURC1, CHURC1-FNTB,
CIAO1, CIAO2A, CIAO2B, CIAO3, CIAPIN1, CIB1, CIB2, CIB4, CIC, CIDEB, CIDEC, CIDECP1, CIITA, CILK1, CILP2, CIMAP1B, CIMAP1D, CIMAP2, CIMAP3, CIMIP2C, CIMIP5, CIMIP6, CIMIP7, CINP, CIP2A,
CIPC, CIRBP, CIROZ, CIRSR, CISD1, CISD2, CISD3, CISH, CISTR, CIT, CITED1, CITED2, CITED4, CIZ1, CKAP2, CKAP2-DT, CKAP2L, CKAP4, CKAP5, CKB, CKLF, CKLF-CMTM1, CKM, CKMT2, CKMT2-AS1,
CKS1B, CKS2, CLASP1, CLASP2, CLASRP, CLBA1, CLCC1, CLCF1, CLCN2, CLCN3, CLCN3P1, CLCN5, CLCN6, CLCN7, CLDN1, CLDN10-AS1, CLDN14, CLDN14-AS1, CLDN15, CLDN16, CLDN2, CLDN24, CLDN3, CLDN4, CLDN5,
CLDN6, CLDN7, CLDND1, CLDND2, CLEC10A, CLEC11A, CLEC12A, CLEC16A, CLEC18B, CLEC1A, CLEC4OP, CLEC5A, CLEC9A, CLECL1P, CLGN, CLHC1, CLIC1, CLIC3, CLIC4, CLIC5, CLINT1, CLIP1, CLIP2, CLIP3, CLIP4,
CLK1, CLK2, CLK3, CLK4, CLMB, CLMN, CLMP, CLN3, CLN5, CLN6, CLN8, CLN8-AS1, CLNK, CLNS1A, CLOCK, CLP1, CLPB, CLPP, CLPSL1, CLPSL2, CLPTM1, CLPTM1L, CLPX, CLRN2, CLSPN,
CLSTN1, CLSTN3, CLTA, CLTB, CLTC, CLTCL1, CLU, CLUH, CLUL1, CLVS1, CLYBL, CLYBL-AS2, CMA1, CMAHP, CMAS, CMBL, CMC1, CMC2, CMC4, CMIP, CMKLR1, CMKLR2, CMPK1, CMPK2, CMTM1,
CMTM2, CMTM3, CMTM4, CMTM6, CMTM7, CMTM8, CMTR1, CMTR2, CNBD2, CNBP, CNDP1, CNDP2, CNEP1R1, CNGA1, CNGA4, CNIH1, CNIH2, CNIH3, CNIH4, CNKSR1, CNKSR2, CNKSR3, CNMD, CNN2, CNN3,
CNNM2, CNNM3, CNNM4, CNOT1, CNOT10, CNOT11, CNOT12, CNOT2, CNOT3, CNOT4, CNOT6, CNOT6L, CNOT7, CNOT8, CNOT9, CNP, CNPPD1, CNPY1, CNPY2, CNPY3, CNPY4, CNR1, CNR2, CNRIP1, CNST,
CNTD1, CNTFR, CNTLN, CNTN2, CNTN4, CNTNAP1, CNTNAP2, CNTNAP5, CNTNAP5-DT, CNTRL, CNTROB, COA1, COA3, COA4, COA5, COA6, COA6-AS1, COA7, COA8, COASY, COBLL1, COCH, COG1, COG2, COG3,
COG4, COG5, COG6, COG7, COG8, COIL, COL13A1, COL14A1, COL15A1, COL16A1, COL17A1, COL18A1, COL18A1-AS2, COL1A1, COL1A2, COL20A1, COL22A1, COL24A1, COL27A1, COL2A1, COL4A1, COL4A2, COL4A2-AS2, COL4A3, COL4A5,
COL4A6, COL5A1, COL6A1, COL6A2, COL6A4P1, COL6A5, COL7A1, COL8A1, COL8A2, COL9A1, COL9A2, COL9A3, COLCA1, COLEC11, COLEC12, COLGALT1, COLGALT2, COLQ, COMMD1, COMMD10, COMMD2, COMMD3, COMMD3-BMI1, COMMD4, COMMD5,
COMMD6, COMMD7, COMMD8, COMMD9, COMP, COMT, COMTD1, COP1, COPA, COPB1, COPB2, COPB2-DT, COPE, COPG1, COPG2, COPRS, COPS2, COPS3, COPS4, COPS5, COPS6, COPS7A, COPS7B, COPS8, COPS8-DT,
COPS9, COPZ1, COPZ2, COQ10A, COQ10B, COQ2, COQ3, COQ4, COQ5, COQ6, COQ7, COQ7-DT, COQ8A, COQ8B, COQ9, CORO1A, CORO1B, CORO1C, CORO2A, CORO2B, CORO6, CORO7, CORO7-PAM16, COSMOC, COTL1,
COX10, COX10-DT, COX11, COX14, COX15, COX16, COX17, COX18, COX19, COX20, COX4I1, COX4I2, COX5A, COX5B, COX6A1, COX6B1, COX6B2, COX6C, COX6CP18, COX7A2, COX7A2L, COX7C, COX8A, COX8C, COXFA4,
COXFA4L2, COXFA4L3, CP, CPA1, CPA4, CPA6, CPAMD8, CPAP, CPB2, CPB2-AS1, CPD, CPE, CPEB1, CPEB2, CPEB2-DT, CPEB3, CPEB4, CPED1, CPLANE2, CPLX1, CPLX2, CPLX3, CPLX4, CPM, CPN2,
CPNE1, CPNE2, CPNE3, CPNE4, CPNE6, CPNE7, CPNE8, CPNE9, CPOX, CPPED1, CPQ, CPS1, CPSF1, CPSF1P2, CPSF2, CPSF3, CPSF4, CPSF4L, CPSF6, CPSF7, CPT1A, CPT2, CPTP, CPVL, CPXM1,
CR1, CR1L, CR2, CR559946.1, CRABP2, CRACD, CRACDL, CRACR2B, CRADD, CRAMP1, CRAT, CRB1, CRB3, CRBN, CRCP, CREB1, CREB3, CREB3L2-AS1, CREB3L3, CREB3L4, CREB5, CREBBP, CREBL2, CREBRF, CREBZF,
CREG1, CREG2, CRELD1, CRELD2, CREM, CRIM1, CRIM1-DT, CRIP1, CRIP1P1, CRIP2, CRIPT, CRIPTO, CRISP2, CRISPLD2, CRK, CRKL, CRLF1, CRLF2, CRLF3, CRLS1, CRMP1, CRNKL1, CROCC, CROCCP2, CROCCP3,
CROCCP4, CROT, CRPP1, CRPPA, CRPPA-AS1, CRTAC1, CRTAP, CRTC1, CRTC2, CRTC3, CRTC3-AS1, CRY1, CRY2, CRYBB1, CRYBB2P1, CRYBG1, CRYBG1-AS1, CRYBG2, CRYBG3, CRYGC, CRYGN, CRYGS, CRYL1, CRYM, CRYZ,
CRYZL1, CRYZL2P, CRYZL2P-SEC16B, CS, CSAD, CSDE1, CSE1L, CSE1L-DT, CSF1, CSF1R, CSF2, CSF2RA, CSF3, CSF3R, CSGALNACT1, CSGALNACT1-AS1, CSGALNACT2, CSGALNACT2-DT, CSK, CSKMT, CSMD1, CSMD2, CSNK1A1, CSNK1D, CSNK1E,
CSNK1G1, CSNK1G2, CSNK1G3, CSNK2A1, CSNK2A2, CSNK2B, CSPG4, CSPP1, CSRNP1, CSRNP2, CSRNP3, CSRP1, CSRP1-AS1, CSRP3, CST13P, CST3, CST5, CST7, CST9, CSTB, CSTF1, CSTF2, CSTF2T, CSTF3, CSTF3-DT,
CT62, CT66, CT69, CT70, CT75, CTAGE12P, CTAGE13P, CTBP1, CTBP1-DT, CTBP2, CTBS, CTC1, CTCF, CTCFL, CTDNEP1, CTDP1, CTDP1-DT, CTDSP1, CTDSP2, CTDSPL2, CTF1, CTH, CTHRC1, CTIF, CTNNA1,
CTNNA1-AS1, CTNNA2, CTNNAL1, CTNNB1, CTNNBIP1, CTNNBL1, CTNND1, CTNND2, CTNS, CTPS1, CTPS2, CTR9, CTSA, CTSB, CTSC, CTSD, CTSG, CTSH, CTSL, CTSV, CTSW, CTSZ, CTTN, CTTNBP2, CTU1,
CTU2, CTXN1, CTXN2, CTXN3, CUEDC1, CUEDC2, CUL1, CUL2, CUL3, CUL4A, CUL4B, CUL5, CUL7, CUL9, CUTA, CUTC, CUX1, CUX2, CUZD1, CWC15, CWC22, CWC25, CWC27, CWF19L1, CWF19L2,
CWH43, CX3CR1, CXADR, CXCL1, CXCL12, CXCL13, CXCL16, CXCL17, CXCL2, CXCL3, CXCL6, CXCL8, CXCR2, CXCR3, CXCR4, CXorf38, CXorf58, CXorf65, CXXC1, CXXC4, CXXC4-AS1, CXXC5, CYB561, CYB561A3, CYB561D1,
CYB561D2, CYB5A, CYB5B, CYB5D1, CYB5D2, CYB5R1, CYB5R3, CYB5R4, CYB5R5, CYBA, CYBC1, CYBRD1, CYC1, CYCS, CYFIP1, CYFIP2, CYGB, CYLD, CYP11A1, CYP17A1, CYP19A1, CYP1A1, CYP1B1, CYP1B1-AS1, CYP20A1,
CYP21A2, CYP24A1, CYP26A1, CYP27A1, CYP2B6, CYP2B7P, CYP2D6, CYP2E1, CYP2F1, CYP2R1, CYP2S1, CYP2T1P, CYP2T3P, CYP2U1, CYP2U1-AS1, CYP2W1, CYP39A1, CYP3A43, CYP46A1, CYP4A11, CYP4F11, CYP4F12, CYP4F3, CYP4F36P, CYP4V2,
CYP4X1, CYP51A1, CYP51A1-AS1, CYP7A1, CYP7B1, CYP8B1, CYREN, CYRIA, CYRIB, CYSRT1, CYSTM1, CYTH1, CYTH2, CYTH3, CYTH4, CYTIP, CYTL1, CYYR1, CZIB, CZIB-DT, D2HGDH, DAAM1, DAB1, DAB2, DAB2IP,
DACH1, DACT1, DACT2, DACT3, DACT3-AS1, DAD1, DAG1, DAGLA, DAGLB, DALRD3, DANCR, DAO, DAOA, DAP, DAP-DT, DAP3, DAPK1, DAPK2, DAPK3, DAPL1, DAPP1, DARS1, DARS1-AS1, DARS2, DAW1,
DAXX, DAZAP1, DAZAP2, DBF4, DBF4B, DBI, DBIL5P, DBN1, DBNDD1, DBNL, DBP, DBR1, DBT, DCAF1, DCAF11, DCAF12, DCAF13, DCAF15, DCAF16, DCAF17, DCAF5, DCAF6, DCAF7, DCAF8, DCAKD,
DCBLD1, DCBLD2, DCC, DCDC1, DCDC2, DCHS2, DCK, DCLRE1A, DCLRE1B, DCLRE1C, DCP1A, DCP1B, DCP2, DCPH1, DCPS, DCSTAMP, DCT, DCTD, DCTN1, DCTN2, DCTN3, DCTN4, DCTN5, DCTN6, DCTN6-DT,
DCTPP1, DCUN1D1, DCUN1D2, DCUN1D3, DCUN1D4, DCUN1D5, DCXR, DCXR-DT, DDA1, DDAH2, DDB1, DDB2, DDC, DDHD1, DDHD1-DT, DDHD2, DDI2, DDIAS, DDIT3, DDIT4, DDIT4-AS1, DDN, DDN-AS1, DDO, DDOST,
DDR1, DDX1, DDX10, DDX11, DDX11-AS1, DDX11L10, DDX11L5, DDX17, DDX18, DDX19A, DDX19A-DT, DDX19B, DDX20, DDX21, DDX23, DDX24, DDX25, DDX27, DDX31, DDX39A, DDX39B, DDX39B-AS1, DDX3X, DDX41, DDX42,
DDX43, DDX43P2, DDX46, DDX47, DDX49, DDX5, DDX50, DDX51, DDX52, DDX54, DDX55, DDX56, DDX59, DDX59-AS1, DDX6, DDX60L, DEAF1, DECR1, DECR2, DEDD, DEDD2, DEF6, DEF8, DEFB1, DEGS1,
DEGS2, DEK, DELE1, DEMA1, DENND10, DENND11, DENND1A, DENND1B, DENND1C, DENND2A, DENND2B, DENND2C, DENND2D, DENND3, DENND3-AS1, DENND4A, DENND4B, DENND4C, DENND5A, DENND5B, DENND5B-AS1, DENND6A, DENND6A-DT, DENND6B, DENR,
DEPDC1, DEPDC1B, DEPDC4, DEPDC5, DEPDC7, DEPP1, DERA, DERL1, DERL2, DERL3, DES, DESI1, DESI2, DET1, DEUP1, DEXI, DFFA, DFFB, DFFBP1, DGAT1, DGAT2, DGAT2-DT, DGCR2, DGCR5-1, DGCR6L,
DGCR8, DGKA, DGKD, DGKE, DGKG, DGKH, DGKI, DGKQ, DGKZ, DGLUCY, DGUOK, DGUOK-AS1, DHCR24, DHCR7, DHCR7-DT, DHDDS, DHDH, DHFR, DHFR2, DHODH, DHPS, DHRS1, DHRS11, DHRS12, DHRS13,
DHRS2, DHRS3, DHRS4, DHRS4-AS1, DHRS4L1, DHRS4L2, DHRS7, DHRS7B, DHRS9, DHTKD1, DHX15, DHX16, DHX29, DHX30, DHX32, DHX33, DHX34, DHX35, DHX36, DHX37, DHX38, DHX40, DHX57, DHX58, DHX8,
DHX9, DIABLO, DIAPH1, DIAPH2, DIAPH3, DICER1, DICER1-AS1, DIDO1, DIMT1, DIO1, DIO2, DIO3OS, DIP2A, DIP2A-IT1, DIP2B, DIP2C, DIP2C-AS1, DIPK1A, DIPK1B, DIPK2A, DIRAS1, DIRC3, DIS3, DIS3L, DIS3L-AS1,
DIS3L2, DISC1, DISP2, DISP3, DIXDC1, DKC1, DKK1, DKKL1, DLAT, DLC1, DLD, DLEC1, DLEU2, DLEU7-AS1, DLG1, DLG1-AS1, DLG2, DLG4, DLG5, DLGAP1, DLGAP1-AS5, DLGAP1-AS6, DLGAP2, DLGAP3, DLGAP4,
DLGAP4-AS1, DLGAP5, DLK2, DLL1, DLL3, DLL4, DLST, DLX1, DLX2, DLX2-DT, DLX3, DLX4, DLX6, DMAC2, DMAC2L, DMAP1, DMC1, DMD, DMGDH, DMKN, DMPK, DMRT1, DMRT2, DMRT3, DMRTA2,
DMRTC2, DMTF1, DMTF1-AS1, DMTN, DMWD, DMXL1, DMXL2, DNA2, DNAAF1, DNAAF10, DNAAF11, DNAAF19, DNAAF2, DNAAF3, DNAAF4, DNAAF4-CCPG1, DNAAF5, DNAAF6, DNAAF8, DNAAF9, DNAH1, DNAH10, DNAH11, DNAH12, DNAH14,
DNAH17, DNAH2, DNAH3, DNAH5, DNAH6, DNAH7, DNAH8, DNAH9, DNAI1, DNAI4, DNAI7, DNAJA1, DNAJA2, DNAJA2-DT, DNAJA3, DNAJA4, DNAJA4-DT, DNAJB1, DNAJB11, DNAJB12, DNAJB14, DNAJB2, DNAJB4, DNAJB5, DNAJB5-DT,
DNAJB6, DNAJB9, DNAJC1, DNAJC10, DNAJC11, DNAJC12, DNAJC13, DNAJC14, DNAJC16, DNAJC17, DNAJC18, DNAJC19, DNAJC2, DNAJC21, DNAJC24, DNAJC25, DNAJC25-GNG10, DNAJC27, DNAJC27-AS1, DNAJC28, DNAJC3, DNAJC3-DT, DNAJC30, DNAJC4, DNAJC5,
DNAJC6, DNAJC7, DNAJC8, DNAJC9-AS1, DNAL1, DNAL4, DNASE1, DNASE1L1, DNASE1L2, DNASE2, DNER, DNLZ, DNM1, DNM1L, DNM1P46, DNM2, DNM3, DNMBP, DNMT1, DNMT3A, DNMT3B, DNMT3L, DNPEP, DNPEP-AS1, DNPH1,
DNTTIP1, DNTTIP2, DOC2A, DOC2B, DOCK1, DOCK10, DOCK11, DOCK2, DOCK4, DOCK5, DOCK6, DOCK7, DOCK7-DT, DOCK8, DOCK9, DOHH, DOK1, DOK2, DOK3, DOK4, DOK5, DOK6, DOK7, DOLK, DOLPP1,
DONSON, DOP1A, DOP1B, DORIP1, DOT1L, DPAGT1, DPCD, DPEP1, DPEP2, DPF1, DPF2, DPF3, DPH1, DPH2, DPH3, DPH5, DPH5-DT, DPH6, DPH6-DT, DPH7, DPM1, DPM2, DPM3, DPP10, DPP3,
DPP4, DPP7, DPP8, DPP9, DPPA3P11, DPY19L1, DPY19L2P2, DPY19L2P3, DPY19L2P4, DPY19L3, DPY19L3-DT, DPY19L4, DPY30, DPYD, DPYD-AS2, DPYS, DPYSL2, DPYSL3, DQX1, DR1, DRAM1, DRAM2, DRAP1, DRAXIN, DRC10,
DRC11, DRC12, DRC2, DRC3, DRC4, DRC7, DRC8, DRC9, DRD3, DRD5, DRG1, DRG2, DRGX, DROSHA, DSC2, DSC3, DSCAM, DSCAML1, DSCC1, DSCR10, DSCR9, DSE, DSEL-AS1, DSG1-AS1, DSG2,
DSN1, DSP, DSP-AS1, DST, DSTN, DSTYK, DTD1, DTD2, DTL, DTNB, DTNBP1, DTWD1, DTWD2, DTX1, DTX3L, DTX4, DTYMK, DUBR, DUS1L, DUS2, DUS3L, DUS4L, DUSP1, DUSP10, DUSP11,
DUSP12, DUSP13B, DUSP14, DUSP15, DUSP16, DUSP18, DUSP19, DUSP2, DUSP22, DUSP23, DUSP26, DUSP28, DUSP29, DUSP3, DUSP4, DUSP5, DUSP6, DUSP7, DUSP8, DUSP9, DUT, DUT-AS1, DUX4, DUX4L17, DUX4L18,
DUX4L34, DVL1, DVL2, DVL3, DXO, DYDC2, DYM, DYNC1H1, DYNC1I1, DYNC1I2, DYNC1LI1, DYNC1LI2, DYNC1LI2-DT, DYNC2H1, DYNC2I1, DYNC2I2, DYNC2LI1, DYNLL1, DYNLL2, DYNLL2-DT, DYNLRB1, DYNLRB2, DYNLT1, DYNLT2, DYNLT2B,
DYNLT3, DYNLT4, DYRK1A, DYRK1B, DYRK2, DYRK3, DYRK3-AS1, DYRK4, DYSF, DZANK1, DZIP1, DZIP1L, DZIP3, E2F1, E2F2, E2F3, E2F4, E2F5, E2F6, E2F7, E2F8, E4F1, EAF1, EAF2, EAPP,
EARS2, EBAG9, EBF1, EBF3, EBF4, EBI3, EBLN3P, EBNA1BP2, EBP, EBPL, ECD, ECE1, ECE2, ECEL1P2, ECH1, ECHDC1, ECHDC2, ECHS1, ECI1, ECI1-AS1, ECI2, ECI2-DT, ECM1, ECPAS, ECSIT,
ECT2, EDA, EDARADD, EDC3, EDC4, EDDM13, EDEM1, EDEM2, EDEM3, EDF1, EDIL3, EDIL3-DT, EDN1, EDN2, EDN3, EDNRB, EDRF1, EDRF1-DT, EEA1, EED, EEF1A1, EEF1A1P23, EEF1A1P25, EEF1A1P34, EEF1A1P45,
EEF1A2, EEF1AKMT2, EEF1AKMT3, EEF1B2, EEF1D, EEF1E1, EEF1G, EEF2, EEF2K, EEF2KMT, EEFSEC, EEIG1, EEIG2, EEPD1, EFCAB10, EFCAB11, EFCAB12, EFCAB13, EFCAB14, EFCAB5, EFCAB7, EFEMP1, EFEMP2, EFHB, EFHC1,
EFHD1, EFHD2, EFL1, EFNA1, EFNA3, EFNA4, EFNA4-EFNA3, EFNA5, EFNB1, EFNB2, EFR3A, EFR3B, EFS, EFTUD2, EGFL7, EGFL8, EGFLAM-AS5, EGFR-AS1, EGLN1, EGLN2, EGLN3, EGOT, EGR1, EGR2, EGR3,
EHBP1, EHBP1-AS1, EHBP1L1, EHD1, EHD2, EHD3, EHD4, EHD4-AS1, EHHADH, EHMT1, EHMT2, EI24, EID1, EID2B, EID3, EIF1, EIF1AD, EIF1AX, EIF1B, EIF2A, EIF2AK1, EIF2AK2, EIF2AK3, EIF2AK3-DT, EIF2AK4,
EIF2B1, EIF2B2, EIF2B3, EIF2B4, EIF2B5, EIF2D, EIF2S1, EIF2S2, EIF2S3, EIF3A, EIF3B, EIF3D, EIF3E, EIF3F, EIF3G, EIF3H, EIF3I, EIF3J, EIF3J-DT, EIF3K, EIF3L, EIF3M, EIF4A1, EIF4A2, EIF4A3,
EIF4B, EIF4BP8, EIF4E, EIF4E1B, EIF4E2, EIF4E3, EIF4EBP2, EIF4EBP3, EIF4ENIF1, EIF4G1, EIF4G2, EIF4G3, EIF4H, EIF5, EIF5A, EIF5A2, EIF5B, EIF6, EIPR1, ELAC1, ELAC2, ELANE, ELAPOR1, ELAPOR2, ELAVL1,
ELAVL4, ELF1, ELF2, ELF3, ELF4, ELFN1, ELFN1-AS1, ELFN2, ELK1, ELK1P1, ELK3, ELK4, ELL, ELL2, ELL3, ELMO1, ELMO1-AS1, ELMO2, ELMO3, ELMOD1, ELMOD2, ELMOD3, ELN, ELN-AS1, ELOA,
ELOA-AS1, ELOA2, ELOB, ELOBP2, ELOBP3, ELOC, ELOF1, ELOVL1, ELOVL2, ELOVL2-AS1, ELOVL3, ELOVL5, ELOVL6, ELOVL7, ELP1, ELP2, ELP3, ELP4, ELP4-AS1, ELP5, ELP6, EMB, EMBP1, EMC1, EMC1-AS1,
EMC10, EMC2, EMC3, EMC4, EMC6, EMC7, EMC8, EMC9, EMD, EME1, EME2, EMG1, EMG1-1, EMID1, EMILIN1, EMILIN2, EML1, EML2, EML2-AS1, EML3, EML4, EML4-AS1, EML5, EML6, EMP1,
EMP2, EMP3, EMSY, EMSY-DT, EMX1, EMX2, EMX2OS, EN2, EN2-DT, ENAH, ENC1, ENDOG, ENDOV, ENG, ENGASE, ENHO, ENKD1, ENKUR, ENO1, ENO1-AS1, ENO2, ENO3, ENO4, ENOPH1, ENOSF1,
ENOX1, ENOX2, ENPP2, ENPP3, ENPP5, ENSA, ENSG00000004866, ENSG00000063587, ENSG00000064489, ENSG00000100101, ENSG00000103472, ENSG00000105694, ENSG00000105793, ENSG00000105889, ENSG00000111671, ENSG00000111780, ENSG00000111850, ENSG00000112541, ENSG00000114374, ENSG00000115239, ENSG00000116957, ENSG00000119660, ENSG00000119812, ENSG00000120341, ENSG00000120709,
ENSG00000124224, ENSG00000124593, ENSG00000125695, ENSG00000130703, ENSG00000132204, ENSG00000133961, ENSG00000136315, ENSG00000137843, ENSG00000139323, ENSG00000140650, ENSG00000141858, ENSG00000141979, ENSG00000142539, ENSG00000144455, ENSG00000144785, ENSG00000145075, ENSG00000145391, ENSG00000145979, ENSG00000148362, ENSG00000151067, ENSG00000151327, ENSG00000151611, ENSG00000152926, ENSG00000154874, ENSG00000156273,
ENSG00000158169, ENSG00000158747, ENSG00000159216, ENSG00000159239, ENSG00000159247, ENSG00000163156, ENSG00000163602, ENSG00000164053, ENSG00000164616, ENSG00000165121, ENSG00000166272, ENSG00000166848, ENSG00000167774, ENSG00000167807, ENSG00000168746, ENSG00000168852, ENSG00000169084, ENSG00000169093, ENSG00000169662, ENSG00000170089, ENSG00000170919, ENSG00000171570, ENSG00000172014, ENSG00000172974, ENSG00000173366
